Organism: Schizosaccharomyces pombe
Source: Gene Ontology annotations
Aspect: biological process
Evidence codes: IBA biological aspect of ancestor; IEA electronic annotation; NAS non-traceable author statement

Genes annotated directly (6):
- abo1 (ATPase histone chaperone Abo1): involved in, IEA
- hrp1 (CENP-A chaperone, CHD family Hrp1): involved in, IBA
- pob3 (histone H2A-H2B chaperone, FACT complex subunit Pob3): involved in, NAS PMID:17614284
- hrp3 (CHD family chromatin remodeller Hrp3): involved in, IBA
- spt6 (transcription elongation factor Spt6): involved in, IBA
- spt16 (histone H2A-H2B chaperone, FACT complex subunit Spt16): involved in, NAS PMID:17614284; IEA

Complexes and other annotated entities (1):
- FACT complex: involved in, NAS PMID:17614284

Further genes annotated to more specific terms (15):
- nap1 (histone H2A-H2B chaperone Nap1)
- spt2 (histone H3-H4 chaperone Spt2)
- hip1 (histone chaperone Hip1)
- hhf1 (histone H4 h4.1)
- hhf2 (histone H4 h4.2)
- slm9 (histone H3.3-H4 chaperone, HIR complex WD repeat subunit Hip2)
- pcf2 (CAF assembly factor complex subunit B Pcf2)
- asf1 (histone H3-H4 chaperone Asf1)
- hhf3 (histone H4 h4.3)
- pcf1 (histone H3-H4 chaperone, CAF assembly factor (CAF-1) complex subunit A Pcf1)
- ccp1 (CENP-A histone disassembly chaperone Ccp1)
- nap2
- hip4 (histone H3.3-H4 chaperone, HIR complex subunit Hip4)
- abo2 (ATPase histone chaperone)
- hip3 (histone chaperone Hip3)

GO term: nucleosome organization
A process that is carried out at the cellular level which results in the assembly, arrangement of constituent parts, or disassembly of one or more nucleosomes.
Identifier: GO:0034728
Synonyms: nucleosome organisation
Parent terms: is a chromatin remodeling; is a protein-DNA complex organization
Child terms with annotated genes: nucleosome assembly (14); nucleosome disassembly (5)
